Organism: Homo sapiens
Source: miEAA, miRPathDB GO Biological process mature

microRNAs (3):
- hsa-miR-128-3p
- hsa-miR-130a-3p
- hsa-miR-145-5p

microRNA set: regulation of myoblast differentiation
